endothelial cell chemotaxis to fibroblast growth factor
Mus musculus, Gene Ontology annotations

The directed movement of an endothelial cell in response to the presence of fibroblast growth factor (FGF).

Identifier: GO:0035768
Parent terms: is a cell chemotaxis to fibroblast growth factor; is a endothelial cell chemotaxis
Aspect: biological process
Evidence codes: ISO sequence orthology; ISS sequence or structural similarity

Genes annotated directly (1):
- Cxcl13 (C-X-C motif chemokine ligand 13): involved in, ISS; ISO
